GATA5 (GATA binding protein 5)
Homo sapiens, ChEA3 tissue library, lymphatic

Content: genes co-expressed with the factor in samples of this tissue

Co-expressed genes (300):
HBZ, HBG2, HBG1, PTF1A, HBE1, REG3G, PNLIPRP2, CTRB2, AQP12B, AC104389.1, CPA2, CELA3A, SYCN, INS, CTRB1, CEL, CPA1, CLPS, HBA2, RBPJL, GP2, GCG, ALAS2, CCKAR, CHGA,
EPB42, PRSS35, RP6-149D17.1, PRSS1, SFRP5, PLA2G1B, AQP12A, CRYBA2, DLK1, HBM, SERPINI2, SPTA1, TMCC2, CPB1, ANK1, IGF2, TRIM10, HBA1, GYPA, NKX6-1, HEMGN, KCNK16, AHSP, CTRC, DPEP1,
CRABP1, GFRA3, PNLIPRP1, GYPB, HBBP1, MADCAM1, SPTB, MAGEL2, SST, SLC4A1, ASTN1, GATA1, SEMA6D, PLPPR5, RHAG, BPGM, CELA3B, RNF186, PPY, XPO7, AQP8, LY6G6D, VWA5B2, HBQ1, TMEM196,
TCF21, XK, LRRC4B, SHISA7, SGCG, SMTNL2, LTBP4, PGM5P4, SPINK1, MIMS3P, SCGN, GAP43, DADB-110M10.7, XXBAC-BPG32J3.19, OSBP2, SLC35D3, PDGFRB, PCDH18, HMBS, DAMA-236L13.19, KLF1, NYNRIN, PRR35, SCG5, ADRA1D,
MYL4, CFTR, CCDC8, NFE2, ATP1B2, TRIM58, PRSS3P2, RIPOR3, CNTN1, AGTR2, ELN, PHOSPHO1, FRZB, KRT35, ADCYAP1R1, RP11-307E17.11, ADGRA2, SLC25A37, CTSE, KAZALD1, IL22RA1, CTC-756D1.1, COL5A1, GFRA2, DMTN,
GP9, NKX2-5, EFNB3, UBE2O, PF4, DCAF12, STRADB, MFSD2B, ERP27, NCOA4, PTK7, CHRM4, PTPRD, GPC6, CFC1B, COL2A1, SGCD, MIMS2, IL17RD, ADRA2B, UCN3, EFNB1, BCAM, KCNH2, PLEKHA6,
COL6A6, BTBD17, EDNRA, EMILIN1, TMEM72, CAPN6, ANTXR1, MEST, RNF10, EPHA8, GPR88, MAGED2, RHCE, TLX1, SSTR1, KEL, ISLR, FBLN5, GPR119, SLC39A5, APLNR, TCEAL5, IGDCC4, FIBIN, TSPO2,
GLI2, NPHS2, PCSK1N, FBN3, KCTD16, NGFR, CORO2B, BRINP2, RUNDC3A, COL3A1, TLE2, GATM, TRH, CADM2, PROKR1, LRRN4, DACT1, RP11-331F4.4, FAXDC2, H1-0, KANK4, TGFBI, TUBB1, CNTN4, CD248,
HSPB1, MKRN1, ISYNA1, ADCY5, IL31, PTN, ANK2, CALCR, SORBS3, ROR2, SNCA, PLVAP, FAM171A2, CNGA3, KLHL13, KIRREL1, P3H2, FOXO4, RP11-152F13.10, REG1A, WNK2, NATD1, EDN3, TMEM132E, LY6G6F,
COL6A1, SLIT2, SH3PXD2A, LRRC17, COL6A2, CTD-2233C11.3, SYNDIG1L, RAB3IL1, DNAJA4, FRAS1, HSPD1P18, CACNA1G, MAFA, NPM1P47, SNAI2, IFNA2, RHOXF1P3, CPOX, INS-IGF2, HRC, DCHS1, GUCY1B1, SEMA3B, MEX3B, PPBP,
MTCYBP21, PGAM1P9, PHOX2B, IER5, BLVRB, OLFML3, ARL4D, TEAD3, ITGA2B, IFIT1B, SLIT3, TRAK2, RPS17P8, ZNF423, SLC40A1, ALAD, TNN, OPCML, EFEMP2, SLC6A9, HSPA6, CPXM1, LINGO1, GAL3ST3, COL1A1,
HES5, LRRC3B, CLDN6, ARC, ZNF402P, ABCB10, ITGA8, LEFTY1, ART5, SEPTIN5, KIF12, IL17B, TLCD4, MDK, PIRT, LGMN, NPR3, PHF2, HSPA7, CPNE4, WASF5P, RP11-811I15.1, NKX3-2, RXRG, ALOXE3
